YY2 (Homo sapiens): relations recorded in curated interaction databases

YY2 interacts with BMI1 (IntAct/BioGRID) [PMID 34316702]; DHX9 (BioGRID) [PMID 35271311]; NR3C1 (BioGRID) [PMID 31182584]; RING1 (BioGRID) [PMID 21530438]; RNF2 (BioGRID) [PMID 21530438]; RNF4 (BioGRID) [PMID 29180619]; RRP1B (IntAct) [PMID 19710015]; TP53 (IntAct/BioGRID) [PMID 25402006]; TRIM67 (BioGRID) [PMID 36215168]; TWIST1 (IntAct/BioGRID) [PMID 25402006]; YY1 (IntAct/BioGRID) [PMID 35140242, 35271311].